# kinetochore adaptor activity

Organism: Gallus gallus
Source: Gene Ontology annotations
Aspect: molecular function
Evidence codes: IBA biological aspect of ancestor; IEA electronic annotation; ISS sequence or structural similarity

The binding activity of a protein that brings the kinetochore and another molecule into contact, permitting those molecules to function in a coordinated way.

Genes annotated directly (2):
- NDC80 (NDC80, kinetochore complex component): enables, ISS; IEA
- ZW10 (zw10 kinetochore protein): enables, IBA

Identifier: GO:0140483
Parent terms: is a protein-macromolecule adaptor activity
